Organism: Homo sapiens
Source: Harmonizome dataset TargetScan Predicted Nonconserved microRNA Targets
Set type: microRNA
Association: target gene-microRNA associations predicted using nonconserved miRNA seed sequences
Measurement: association by computational motif search

Genes (303):
C5orf52, SLC25A21, CAAP1, EME1, ANGPTL5, TRMT10C, LYSMD3, CNOT4, ZNF181, CLPX, NANOGNB, LOC154872, MED4, MMUT, AASDHPPT, TBX1, NEDD4L, CMYA5, TMF1, ZNF792, HOXB2, GYPE, ZNF678, USP6NL, CISD1,
KIF13A, SLC9A2, TP53BP2, LPAR4, MCHR2, GPR37, GBP5, PFN2, DLG5, ADGRL4, FUT8, NPPA, ZNF559-ZNF177, LAPTM4B, GTF2E2, FAM151B, ZNF177, WTAP, ABCA1, UGT2A3, PFKFB2, GULP1, GAPT, ZSCAN26, PHKA1,
NDUFB5, ZNF677, BAGE, MAD2L1, ZNF560, DCBLD2, BNIPL, GFOD1, FHL5, AK3, EDEM1, LSM1, MAEA, CLVS2, TRIM24, TRAF3, TOP2A, C3orf70, CDCA7L, GRSF1, FYTTD1, RHD, UBE3A, ST7L, ZNF518B,
TSPYL1, CCT5, C9orf72, CTSC, TAC3, SC5D, PSG1, TMEM69, THBD, BMPR1A, OSR2, LSG1, SPICE1, AQP1, TTC19, ZNF331, TSLIG2, CASP3, WRAP73, SHOX, ZNF302, MSL3, STON1, CLEC5A, ATPAF1,
ALKBH1, ZNF160, TCEANC, DSN1, ZNF107, ZNF577, TCF4, REM1, CEP83, NME7, LYPLAL1, RPL22L1, UBE2NL, RASSF8, PWWP3B, PHOSPHO2-KLHL23, LRP12, ROBO2, NUBP2, NUDT4, RAB11FIP1, FPGT, KLHL23, PSME4, PEX1,
TNPO1, ZNF844, TMLHE, ACTC1, ZMYND12, PHF3, PPAT, CEP128, ZNF493, HM13, PPEF2, NDP, ATXN7, CCDC89, MACC1, SDAD1, MAP2, TNFSF10, RFC1, PRKAR2A, FSCB, TEK, PRR23B, CDK6, EPG5,
DUSP19, PCDHB7, FLT1, CD164, GLIPR1L1, HOXD10, DNAJC24, TEDC2, GOLGA8B, GPR17, AFDN, TMEM51, SLCO1B1, TAP2, CREM, P2RY12, CLDND1, RPRD1A, PAK5, CEP19, MBNL2, NAPG, MAP3K5, NSMCE3, FANCB,
AVPI1, RFX7, DTWD2, WASL, NAALADL2, DTWD1, CLXN, MYLK, SYNPO2, CCT8, DNER, PGBD1, ATP7A, CCPG1, ZNF430, BBS7, SEPTIN6, GOLGA6C, LYPLA1, CXCR4, METTL15, CYCS, PPP2R1B, PTCD3, SOCS5,
LRIT3, CTNNA1, RPS23, CCNF, MTRFR, PCDHGB7, PCDHGB1, PCDHGA11, PCDHGB2, PCDHGA10, PIGN, PCDHGA9, PCDHGC3, C17orf75, PCDHGC4, PCDHGC5, PCDHGB4, PCDHGB5, PCDHGB6, PCDHGA12, HRNR, PCDHGA8, PCDHGA2, PCDHGA3, PCDHGA1,
PCDHGA6, PCDHGA7, GOLGA6L9, PCDHGA4, B3GALNT2, PCDHGA5, RNASE11, RGS13, MIA2, PCDHGB3, TRMT1L, SCML2, DNAJC10, LOC100130357, OTUD1, CEP85L, CROCC, PRTG, SNTB1, SAXO6, SPIRE1, RPL37, PBXIP1, NUDT16, PSAT1,
SLC25A29, SZT2, OSCAR, BCOR, MRPL57, ATXN3L, SPOCK3, SLC4A7, PDK1, SBK1, PSD3, UBR1, FUBP3, ARHGAP42, USP47, FSTL5, SEL1L3, RNF11, AMFR, AFAP1L2, MTUS1, VSTM4, GPM6A, SEPTIN11, TOLLIP,
PCDHB14, MOCS1, SUB1, COX11, TMEM140, APPBP2, NHLRC2, ARL4D, ZNF473, NRCAM, BCAS3, OPRM1, YAE1, MCL1, GLIPR1L2, SLC17A4, ANKRD27, TPBG, ZFP90, PRKACB, KPNA2, SEMA3E, SOST, LRPPRC, ITPKC,
RO60, AKT3, TMEM33

Gene set: hsa-miR-139-5p
Link: http://www.targetscan.org/cgi-bin/targetscan/vert_70/targetscan.cgi?mirg=hsa-miR-139-5p
